GO term: nucleoside transmembrane transport
Species: Canis lupus familiaris
Database: Gene Ontology annotations
Description: The directed movement of nucleoside across a membrane.
Identifier: GO:1901642
Synonyms: nucleoside membrane transport
Parent terms: is a nucleoside transport; is a transmembrane transport
Child terms with annotated genes: purine nucleoside transmembrane transport (4); uridine transmembrane transport (6)
Aspect: biological process
Evidence codes: IEA electronic annotation

Genes annotated directly: involved in, IEA (7):
A0A8I3MH62, A0A8I3MH80, SLC28A3, SLC29A1, SLC29A2, SLC29A3, SLC29A4

Further genes annotated to more specific terms (1):
SLC25A26
